# CCGGCUG

Organism: Gallus gallus
Source: miEAA, miRBase Seed family mature

microRNAs (1):
gga-miR-1621-5p
